# PLK4 (polo like kinase 4)

Organism: Homo sapiens
Source: PTMsigDB
Category: kinase substrate sites curated by PhosphoSitePlus

Substrates and sites (11):
- CPAP (centrosome assembly and centriole elongation protein): S595
- CCP110 (centriolar coiled-coil protein 110): S98
- PPP1R16B (protein phosphatase 1 regulatory subunit 16B): S69
- CEP131 (centrosomal protein 131): S78; T205; S21
- ACTR2 (actin related protein 2): T238; T237
- NEDD1 (NEDD1 gamma-tubulin ring complex targeting factor): S338; S404; S325; T23; T303; S568
- PLK4 (polo like kinase 4): T170; S305; S22; Y177
- STIL (STIL centriolar assembly protein): S428; S1116
- NEK7 (NIMA related kinase 7): S204
- FBXW5 (F-box and WD repeat domain containing 5): S151
- PCM1 (pericentriolar material 1): S372
